Organism: Homo sapiens
Source: Harmonizome dataset GO Biological Process Annotations 2023
Set type: biological process
Association: gene-biological process associations from curated gene annotations
Measurement: association by literature curation

Genes (61):
- ATRX (ATRX chromatin remodeler)
- SUPT4H1 (SPT4 homolog, DSIF elongation factor subunit)
- USP36 (ubiquitin specific peptidase 36)
- CBX1 (chromobox 1)
- SOX1 (SRY-box transcription factor 1)
- MYC (MYC proto-oncogene, bHLH transcription factor)
- HMGN2P46 (high mobility group nucleosomal binding domain 2 pseudogene 46)
- NUCKS1 (nuclear casein kinase and cyclin dependent kinase substrate 1)
- FAM50A (family with sequence similarity 50 member A)
- MTF2 (metal response element binding transcription factor 2)
- HDAC10 (histone deacetylase 10)
- ACTL6B (actin like 6B)
- SATB1 (SATB homeobox 1)
- PWWP3A (PWWP domain containing 3A, DNA repair factor)
- HDAC5 (histone deacetylase 5)
- HDAC3 (histone deacetylase 3)
- LRWD1 (leucine rich repeats and WD repeat domain containing 1)
- HMGA2 (high mobility group AT-hook 2)
- PADI4 (peptidyl arginine deiminase 4)
- PARP10 (poly(ADP-ribose) polymerase family member 10)
- HMGB2 (high mobility group box 2)
- SUV39H1 (SUV39H1 histone lysine methyltransferase)
- CBX3 (chromobox 3)
- SOX2 (SRY-box transcription factor 2)
- HMGN1 (high mobility group nucleosome binding domain 1)
- PHF1 (PHD finger protein 1)
- SUV39H2 (SUV39H2 histone lysine methyltransferase)
- MOS (MOS proto-oncogene, serine/threonine kinase)
- M1AP (meiosis 1 associated protein)
- SAFB (scaffold attachment factor B)
- HDAC8 (histone deacetylase 8)
- EHMT1 (euchromatic histone lysine methyltransferase 1)
- HMGN3 (high mobility group nucleosomal binding domain 3)
- GATAD1 (GATA zinc finger domain containing 1)
- MTA2 (metastasis associated 1 family member 2)
- HMG20A (high mobility group 20A)
- SOX15 (SRY-box transcription factor 15)
- VCX (variable charge X-linked)
- HNRNPU (heterogeneous nuclear ribonucleoprotein U)
- HDAC11 (histone deacetylase 11)
- CBX5 (chromobox 5)
- HIRIP3 (HIRA interacting protein 3)
- TRIM28 (tripartite motif containing 28)
- HDAC1 (histone deacetylase 1)
- EZHIP (EZH inhibitory protein)
- BANF1 (barrier to autointegration nuclear assembly factor 1)
- HMGN4 (high mobility group nucleosomal binding domain 4)
- L3MBTL1 (L3MBTL histone methyl-lysine binding protein 1)
- PHF19 (PHD finger protein 19)
- ZBTB7A (zinc finger and BTB domain containing 7A)
- SIRT1 (sirtuin 1)
- HMGN2 (high mobility group nucleosomal binding domain 2)
- TCF4 (transcription factor 4)
- H1-5 (H1.5 linker histone, cluster member)
- CDAN1 (codanin 1)
- TCF7L1 (transcription factor 7 like 1)
- RPL17 (ribosomal protein L17)
- EZH2 (enhancer of zeste 2 polycomb repressive complex 2 subunit)
- FAM50B (family with sequence similarity 50 member B)
- ZZZ3 (zinc finger ZZ-type containing 3)
- SETD7 (SET domain containing 7, histone lysine methyltransferase)

Set: protein-DNA complex organization
Any process in which macromolecules aggregate, disaggregate, or are modified, resulting in the formation, disassembly, or alteration of a protein-DNA complex. (Gene Ontology, GO_0071824)
Link: http://amigo.geneontology.org/amigo/term/GO_0071824
